ERGIC2 (Homo sapiens): relations recorded in curated interaction databases

ERGIC2 interacts with ACBD3 (BioGRID) [PMID 34079125]; ACSL3 (BioGRID) [PMID 34079125]; ALDH3A2 (BioGRID) [PMID 34079125]; ANKLE2 (BioGRID) [PMID 34079125]; ARCN1 (BioGRID) [PMID 34079125]; ARFGAP2 (BioGRID) [PMID 34079125]; ARFGAP3 (BioGRID) [PMID 34079125]; ASIC4 (BioGRID) [PMID 33961781]; ATP2B1 (BioGRID) [PMID 34079125]; AUP1 (BioGRID) [PMID 34079125]; B3GNT7 (BioGRID) [PMID 33961781]; BCAP31 (BioGRID) [PMID 34079125]; BET1 (BioGRID) [PMID 34079125]; BET1L (BioGRID) [PMID 34079125]; BRI3BP (BioGRID) [PMID 34079125]; CAMLG (BioGRID) [PMID 34079125]; CANT1 (BioGRID) [PMID 34079125]; CCDC47 (BioGRID) [PMID 34079125]; CD8B (BioGRID) [PMID 33961781]; CDC42 (BioGRID) [PMID 31871319]; CDKAL1 (BioGRID) [PMID 34079125]; CHMP7 (BioGRID) [PMID 34079125]; CHRNA9 (BioGRID) [PMID 26186194]; CHRND (IntAct/BioGRID) [PMID 28514442, 33961781]; CHST8 (BioGRID) [PMID 33961781].
ERGIC2 interacts with CISD2 (BioGRID) [PMID 34079125]; CKAP4 (BioGRID) [PMID 34079125]; CLCC1 (BioGRID) [PMID 34079125]; CLPP (BioGRID) [PMID 32628020]; CLPTM1 (BioGRID) [PMID 34079125]; CLPTM1L (BioGRID) [PMID 34079125]; COPA (BioGRID) [PMID 34079125]; COPB1 (BioGRID) [PMID 34079125]; COPE (BioGRID) [PMID 33961781]; COPG1 (IntAct/BioGRID) [PMID 28514442, 33961781, 34079125]; COPG2 (BioGRID) [PMID 34079125]; CPD (BioGRID) [PMID 34079125]; CRHBP (BioGRID) [PMID 33961781]; CUX1 (BioGRID) [PMID 34079125]; CYP2J2 (BioGRID) [PMID 33961781]; DDRGK1 (BioGRID) [PMID 34079125]; DDX24 (BioGRID) [PMID 34079125]; DLK1 (BioGRID) [PMID 33961781]; DNAJC16 (BioGRID) [PMID 34079125]; EBAG9 (BioGRID) [PMID 34079125]; EDEM3 (BioGRID) [PMID 28366632]; EIF2AK3 (BioGRID) [PMID 34079125]; EMC2 (BioGRID) [PMID 34079125]; EMC8 (BioGRID) [PMID 34079125]; EMD (BioGRID) [PMID 34079125].
ERGIC2 interacts with ENPP7 (IntAct/BioGRID) [PMID 28514442, 33961781]; EPHA2 (BioGRID) [PMID 34079125]; ERC1 (BioGRID) [PMID 34079125]; ERC2 (BioGRID) [PMID 34079125]; ERGIC1 (BioGRID) [PMID 34079125]; ERGIC3 (IntAct/BioGRID) [PMID 26186194, 28514442, 31142615, 33961781, 34079125]; ESYT1 (BioGRID) [PMID 34079125]; ESYT2 (BioGRID) [PMID 34079125]; FAF2 (BioGRID) [PMID 34079125]; FAM114A2 (BioGRID) [PMID 34079125]; FAM20C (BioGRID) [PMID 32149426]; FFAR1 (BioGRID) [PMID 33961781]; FKBP8 (BioGRID) [PMID 34079125]; FNDC3A (BioGRID) [PMID 34079125]; FPR1 (BioGRID) [PMID 33961781]; FUNDC2 (BioGRID) [PMID 33961781]; FUT8 (BioGRID) [PMID 33961781]; GBF1 (BioGRID) [PMID 34079125]; GHITM (BioGRID) [PMID 33961781]; GJA1 (BioGRID) [PMID 34079125]; GOLGA2 (BioGRID) [PMID 34079125]; GOLGA3 (BioGRID) [PMID 34079125]; GOLGA5 (BioGRID) [PMID 34079125]; GOLGB1 (BioGRID) [PMID 34079125]; GOPC (BioGRID) [PMID 34079125].
ERGIC2 interacts with GORASP2 (BioGRID) [PMID 34079125]; GOSR2 (BioGRID) [PMID 34079125]; GPAT3 (BioGRID) [PMID 34079125]; GPR173 (BioGRID) [PMID 33961781]; GPR182 (BioGRID) [PMID 33961781]; GPR35 (BioGRID) [PMID 33961781]; GPR45 (BioGRID) [PMID 33961781]; GRAMD1A (BioGRID) [PMID 34079125]; HMOX2 (BioGRID) [PMID 34079125]; HNF4A (BIND) [PMID 14988562]; HSCB (IntAct/BioGRID) [PMID 28380382]; HSD17B13 (BioGRID) [PMID 33961781]; HSD17B2 (IntAct/BioGRID) [PMID 26186194, 28514442, 33961781]; IDS (BioGRID) [PMID 26186194]; IGF2R (BioGRID) [PMID 34079125]; IL2RA (BioGRID) [PMID 33961781]; INF2 (BioGRID) [PMID 34079125]; ITCH (BioGRID) [PMID 34079125]; ITGB1 (BioGRID) [PMID 34079125]; ITM2B (BioGRID) [PMID 34079125]; ITPR3 (BioGRID) [PMID 34079125]; JPH1 (BioGRID) [PMID 34079125]; KCNB2 (BioGRID) [PMID 34079125]; KTN1 (BioGRID) [PMID 34079125]; LEMD3 (BioGRID) [PMID 34079125].
ERGIC2 interacts with LMAN1 (BioGRID) [PMID 34079125]; LPAR1 (IntAct/BioGRID) [PMID 28514442]; LPAR2 (BioGRID) [PMID 33961781]; LRRC59 (BioGRID) [PMID 34079125]; MACO1 (BioGRID) [PMID 34079125]; MAGT1 (BioGRID) [PMID 33961781, 34079125]; MAP3K6 (IntAct/BioGRID) [PMID 28514442]; MARVELD2 (BioGRID) [PMID 34079125]; MDN1 (BioGRID) [PMID 34079125]; MIA3 (BioGRID) [PMID 34079125]; MLNR (BioGRID) [PMID 33961781]; MMGT1 (BioGRID) [PMID 34079125]; MON2 (BioGRID) [PMID 34079125]; MTDH (BioGRID) [PMID 34079125]; MXRA7 (BioGRID) [PMID 34079125]; NDC1 (BioGRID) [PMID 34079125]; NR2C2 (BioGRID) [PMID 30463901]; NUP155 (BioGRID) [PMID 34079125]; NUP210 (BioGRID) [PMID 34079125]; OCLN (BioGRID) [PMID 34079125]; OSBPL8 (BioGRID) [PMID 34079125]; PARM1 (BioGRID) [PMID 33961781]; PDIA3 (BioGRID) [PMID 34079125]; PDXDC1 (BioGRID) [PMID 34079125]; PDZD8 (BioGRID) [PMID 34079125].
ERGIC2 interacts with PGRMC1 (BioGRID) [PMID 34079125]; PGRMC2 (BioGRID) [PMID 34079125]; PKMYT1 (BioGRID) [PMID 34079125]; PLEKHA4 (BioGRID) [PMID 31091453]; PNMA6A (BioGRID) [PMID 33961781]; PPP2R5A (BioGRID) [PMID 33961781]; PPP2R5B (BioGRID) [PMID 33961781]; PRG2 (BioGRID) [PMID 26186194]; PRKN (BioGRID) [PMID 35256949]; PTAFR (BioGRID) [PMID 33961781]; PTPN1 (BioGRID) [PMID 34079125]; PTPN2 (BioGRID) [PMID 34079125]; RAB3GAP1 (BioGRID) [PMID 34079125]; RAB3GAP2 (BioGRID) [PMID 34079125]; RABL3 (BioGRID) [PMID 34079125]; RELT (BioGRID) [PMID 33961781]; RHOA (BioGRID) [PMID 31871319]; RIC3 (BioGRID) [PMID 26186194]; RINT1 (BioGRID) [PMID 34079125]; RNF4 (BioGRID) [PMID 29180619]; RPF2 (BioGRID) [PMID 34079125]; RPL7L1 (BioGRID) [PMID 34079125]; RRBP1 (BioGRID) [PMID 34079125]; S1PR1 (BioGRID) [PMID 33961781]; S1PR4 (BioGRID) [PMID 33961781].
ERGIC2 interacts with SCFD1 (BioGRID) [PMID 34079125]; SEC16A (BioGRID) [PMID 34079125]; SEC22B (BioGRID) [PMID 34079125]; SEC23IP (BioGRID) [PMID 34079125]; SEC24A (BioGRID) [PMID 34079125]; SEC24B (BioGRID) [PMID 34079125]; SEC31A (BioGRID) [PMID 34079125]; SEC63 (BioGRID) [PMID 34079125]; SENP2 (BioGRID) [PMID 34079125]; SH2D3C (IntAct/BioGRID) [PMID 31980649]; SIL1 (IntAct/BioGRID) [PMID 28514442, 33961781]; SIRPA (BioGRID) [PMID 33961781]; SLC12A2 (BioGRID) [PMID 34079125]; SLC22A15 (BioGRID) [PMID 33961781]; SLC22A4 (BioGRID) [PMID 33961781]; SLC22A6 (IntAct/BioGRID) [PMID 28514442, 33961781]; SLC30A5 (BioGRID) [PMID 34079125]; SLC30A6 (BioGRID) [PMID 34079125]; SLC33A1 (BioGRID) [PMID 34079125]; SLC39A10 (BioGRID) [PMID 34079125]; SLC39A8 (IntAct/BioGRID) [PMID 28514442, 33961781]; SLC6A15 (BioGRID) [PMID 34079125]; SMPD4 (BioGRID) [PMID 34079125]; SNAP47 (BioGRID) [PMID 34079125]; SPPL2B (IntAct/BioGRID) [PMID 28514442, 33961781].
ERGIC2 interacts with SRPRA (BioGRID) [PMID 34079125]; SRSF4 (BioGRID) [PMID 34079125]; ST6GAL1 (IntAct/BioGRID) [PMID 28514442, 33961781]; STARD3NL (BioGRID) [PMID 33961781]; STBD1 (BioGRID) [PMID 34079125]; STIM1 (BioGRID) [PMID 34079125]; STIM2 (BioGRID) [PMID 34079125]; STOM (BioGRID) [PMID 34079125]; STT3B (BioGRID) [PMID 34079125]; STX18 (BioGRID) [PMID 34079125]; STX5 (BioGRID) [PMID 34079125]; SUN1 (BioGRID) [PMID 34079125]; SUPT5H (BioGRID) [PMID 34079125]; SYAP1 (BioGRID) [PMID 34079125]; SYNE1 (BioGRID) [PMID 34079125]; SYNE2 (BioGRID) [PMID 34079125]; SYNGR1 (BioGRID) [PMID 33961781]; TACC1 (BioGRID) [PMID 34079125]; TAX1BP1 (BioGRID) [PMID 33545068]; TCTN3 (IntAct/BioGRID) [PMID 26638075]; TES (BioGRID) [PMID 28378594]; TEX264 (BioGRID) [PMID 34079125]; TGOLN2 (BioGRID) [PMID 35696571]; TM2D2 (IntAct/BioGRID) [PMID 28514442, 33961781]; TMED2 (BioGRID) [PMID 33961781].
ERGIC2 interacts with TMEM106B (BioGRID) [PMID 33545068]; TMEM115 (BioGRID) [PMID 34079125]; TMEM199 (BioGRID) [PMID 34079125]; TMEM209 (BioGRID) [PMID 34079125]; TMEM98 (BioGRID) [PMID 33961781]; TMF1 (BioGRID) [PMID 34079125]; TMPO (BioGRID) [PMID 34079125]; TOR1AIP1 (BioGRID) [PMID 34079125]; TOR1AIP2 (BioGRID) [PMID 34079125]; TRAPPC8 (BioGRID) [PMID 34079125]; TRIM25 (BioGRID) [PMID 29117863]; TRIM67 (BioGRID) [PMID 36215168]; TRIP11 (BioGRID) [PMID 34079125]; TRPM7 (BioGRID) [PMID 34079125]; TTYH1 (BioGRID) [PMID 33961781]; UBC (BioGRID) [PMID 28190767]; UBE2J1 (BioGRID) [PMID 34079125]; UBIAD1 (BioGRID) [PMID 34079125]; UBXN4 (BioGRID) [PMID 34079125]; USO1 (BioGRID) [PMID 34079125]; VAC14 (IntAct/BioGRID) [PMID 28514442, 33961781]; VAMP4 (BioGRID) [PMID 34079125]; VAMP5 (BioGRID) [PMID 33961781]; VANGL2 (BioGRID) [PMID 34079125]; VAPA (BioGRID) [PMID 34079125].
ERGIC2 interacts with VAPB (BioGRID) [PMID 34079125]; VEZT (BioGRID) [PMID 34079125]; VIPR1 (BioGRID) [PMID 33961781]; VIRMA (BioGRID) [PMID 29507755]; VPS13B (BioGRID) [PMID 34079125]; VRK2 (BioGRID) [PMID 34079125]; WWOX (BioGRID) [PMID 34079125]; YIPF3 (IntAct/BioGRID) [PMID 28514442, 33961781]; YKT6 (BioGRID) [PMID 34079125]; ZFPL1 (IntAct/BioGRID) [PMID 28514442, 33961781, 34079125].
ERGIC2 is in a complex with ERGIC3 (IntAct) [PMID 14681455, 31142615].